pyridine-containing compound metabolic process
Gallus gallus, Gene Ontology annotations

The chemical reactions and pathways involving a pyridine-containing compound, i.e. any compound that contains pyridine or a formal derivative thereof.

Identifier: GO:0072524
Synonyms: pyridine and derivative metabolic process; pyridine-containing compound metabolism
Parent terms: is a metabolic process
Child terms with annotated genes: vitamin B6 metabolic process (5); nicotinamide nucleotide metabolic process (70); quinolinate metabolic process (4); pyridine-containing compound biosynthetic process (19); pyridine-containing compound catabolic process (28)
Aspect: biological process
Evidence codes: IEA electronic annotation

Genes annotated directly (1):
- NMRK2 (nicotinamide riboside kinase 2): involved in, IEA

Further genes annotated to more specific terms (74):
ENO2, ENO4, NAXD, PRPS2, HAAO, MDH1B, HKDC1, KMO, PFKL, IDH2, RBKS, PFKM, PGK2, PGD, TKT, NAPRT, PNP, ALDOA, PDXP, NNT, HK1, ME1, ALDH1L2, AFMID, ADPGK,
NUDT12, PKLR, GPD1L, ALPL, PGAM1, NMNAT1, APOA1BP, HK2, SLC25A12, MDH2, ASPDH, PDXK, ENO3, QPRT, SARM1, IDH1, ALDOC, IDO2, NADK, ALDOB, ENO1, NADK2, TALDO1, SLC25A13, BPGM,
HK3, NMNAT2, TPI1, NADSYN1, KYNU, RPIA, PNPO, SLC25A22, GPD2, NOCT, PROSC, NMNAT3, GPI, GCK, PFKFB2, GOT1, RPEL1, NAMPTP1, PFKP, SHPK, GAPDH, GOT2, PGLS, H6PD
